SMAD3 (SMAD family member 3)
Homo sapiens, ChEA3, ARCHS4 co-expression library

Content: the 300 genes whose expression follows the factor's most closely across public RNA-seq samples

Co-expressed genes (300):
MYOF ACTN4 BCL9L EPHA2 CAPN2 MYH9 ITGA3 MYO1C NIBAN2 EXT1 ABCC1 OSMR PXN FLNB ITGB1 MPRIP SEMA4B PLXNB2 PLEC ITGA2 CAVIN1 ANKRD52 LASP1 TRAM2 ECE1
FLNA MGAT4B TXNRD1 NFE2L1 IRS1 PKM FOSL1 LAMC1 HDLBP GANAB EHD2 ADAM9 CRIM1 ITPR3 ACTN1 TRIO ASPH LOXL2 LRP5 NCOR2 RAI1 CDC42BPB INF2 FLII GNG12
LAMB1 FAM120A AMOTL2 ALDH1A3 RRBP1 CAPNS1 SHC1 CTNNA1 TEAD1 SDC4 BCAR1 PVR LAMA5 CNOT12 CHPF2 SEPTIN9 GALNT10 QSOX1 HEG1 AKT2 KIRREL1 CD151 NDST1 SNX33 ZDHHC5
TPM4 LAMB2 INPPL1 ERF UBE2Z NHSL3 RAD23B SLC4A2 MICAL2 HNRNPUL1 PCNX3 SHB FKBP10 WDR1 SH3BP4 TGFBR2 U2AF2 FRMD6 EIF4G1 G6PD NT5E ABL1 MAFK SUPT6H ZC3H7B
CAST PIEZO1 P4HB ANXA2 TNFRSF10B TRIM8 RAB11FIP5 SYDE1 CDC42EP1 GIPC1 LMO7 SZRD1 LRRC59 ERGIC1 AFAP1 SEC16A CKAP4 FOSL2 TNS3 CAV1 ISY1-RAB43 DVL1 CCN1 LTBP3 GPC1
MET GCN1 SEC61A1 AKT1S1 SCAF1 CUEDC1 ITGAV AHNAK CENPB IRAK1 TNFRSF12A RARG LRP10 AGRN KIF1C SLC12A4 MOGS KLF5 TINAGL1 SAMD4B GALNT2 CIC IGFBP4 NOTCH2 PRRC2A
CTNND1 EPS8L2 DNMBP EVC AJUBA TRAF7 PRKCSH PTPRK ARHGAP23 IPO7 INTS1 NTN4 ANXA11 BLTP2 NACC1 TIMP2 ERRFI1 ATP2A2 ARHGAP29 ESYT2 AKT1 SMURF1 SLC16A3 SETD7 RHBDF1
GPR107 CAPN1 TLN1 FN1 MST1R KDM5C KRT7 SUPT5H GPRC5A SKI PLCD3 HDAC7 SLC39A7 ASXL1 ZDHHC7 SDF4 PARVA CCND1 TNRC18 TAOK2 BAG6 KRT80 TMEM184B ZNF469 MSN
PRR12 RPS6KA4 PALM2AKAP2 BAIAP2L1 EHBP1L1 ARHGDIA TRIP12 MINK1 CSNK1D SCRIB LATS2 MAP4 NPLOC4 CHMP4B BMP1 VEGFC ITGB5 HDGF NMTRS-TGA3-1 IGHD1-1 IGHD1-14 IGHD1-20 IGHD1-26 IGHD1-7 IGHD1OR15-1A
IGHD1OR15-1B IGHD2-21 IGHD4-11 IGHD4-17 IGHD4-23 IGHD4-4 IGHD4OR15-4A IGHD4OR15-4B IGHD5-12 IGHD5-18 IGHD5-24 IGHD5-5 IGHD5OR15-5A IGHD5OR15-5B IGHD6-13 IGHD6-19 IGHD6-25 IGHD6-6 IGHD7-27 IGHVIII-22-2 TRBD1 TRDD1 TRDD2 TRDD3 ELOCP4
FAM168B TRIM60P10Y IGHD3OR15-3A IGHD3OR15-3B SERPINH1 MYO1B TSPY21P MYO1E KRTAP5-14P ELOCP13 TGM2 YWHAEP2 AHNAK2 NOP9 PXDN TOR4A MTND3P3 PTPN23 PACS1 TSPY16P IGHD2OR15-2A IGHD2OR15-2B AMIGO2 TRIP10 COL18A1
CANT1 MRC2 AP2B1 FZD6 ALS2CL LIMA1 PDLIM7 UBE3C POFUT1 TM9SF4 TNFRSF21 PRSS23 SRRM2 KMT2D YKT6 ELOCP9 VASN KDM2A TGOLN2 MARVELD1 CDY8P SP1 PLXNA1 LOXL1 TPM2
